# maintenance of transcriptional fidelity during transcription elongation by RNA polymerase II

Organism: Saccharomyces cerevisiae S288C
Source: Gene Ontology annotations
Aspect: biological process
Evidence codes: IBA biological aspect of ancestor; IGI genetic interaction; IMP mutant phenotype

Suppression of the occurrence of transcriptional errors, such as substitutions and/or insertions of nucleotides that do not correctly match the template base, during the process of transcription elongation from an RNA polymerase II promoter.

Genes annotated directly (2):
- DST1 (transcription elongation factor DST1): involved in, IMP PMID:14531857; IMP PMID:16492753; IGI with RPB9 PMID:17535246
- RPB9 (DNA-directed RNA polymerase II core subunit RPB9): involved in, IMP PMID:16492753; IGI with DST1 PMID:17535246; IBA

Identifier: GO:0001193
Synonyms: maintenance of transcriptional fidelity during DNA-dependent transcription elongation from RNA polymerase II promoter; maintenance of transcriptional fidelity during DNA-templated transcription elongation from RNA polymerase II promoter
Parent terms: is a maintenance of transcriptional fidelity during transcription elongation; part of transcription elongation by RNA polymerase II
